Golgi membrane
Nakaseomyces glabratus CBS 138, Gene Ontology annotations

The lipid bilayer surrounding any of the compartments of the Golgi apparatus.

Identifier: GO:0000139
Synonyms: Golgi apparatus membrane
Parent terms: is a bounding membrane of organelle; part of Golgi apparatus
Child terms with annotated genes: mannan polymerase complex (2)
Aspect: cellular component
Evidence codes: IEA electronic annotation

Genes annotated directly: located in, IEA (5):
- CAGL0E03872g
- CAGL0E05940g
- CAGL0F02871g
- CAGL0K01199g
- KRE2 (alpha-1,2-mannosyltransferase KRE2)

Further genes annotated to more specific terms (2):
- CAGL0L12804g
- ANP1 (Anp1p)
